Organism: Homo sapiens
Source: Enrichr library DepMap CRISPR GeneDependency CellLines 2023
Set type: genes whose CRISPR knockout reduces the fitness of a cancer cell line
Resource: https://depmap.org/

Genes (645):
AARS2, ACD, ACSL4, ACTR5, ADSS2, AGFG1, AHCYL1, AK2, ALAD, ALAS1, ALDH18A1, AMDHD1, AMFR, ANKH, ANKRA2, AP1G1, AP1M1, APC, ARF1, ARHGAP45, ARID4B, ARL6IP6, ARMCX6, ARNT, ARTN,
ASF1B, ATIC, ATMIN, ATP1B3, ATP23, ATP2B1, ATP5MC1, ATP5ME, ATP5MG, ATP5PF, ATP6V0A2, ATP6V0E1, ATP7A, ATRX, ATXN2L, AURKAIP1, B3GNT3, BAP1, BARD1, BATF, BBLN, BCS1L, BMF, BRCA2, BRIP1,
BRMS1, C17orf58, C1QBP, C1QTNF4, CA5A, CAB39, CAD, CAMLG, CARM1, CARS2, CASC3, CBFB, CCDC12, CCDC137, CCDC22, CCDC43, CCDC6, CCNC, CCNT1, CD19, CD2BP2, CDC25A, CDC50A, CDK2AP2, CDK5RAP2,
CDK6, CDKN2AIP, CDS2, CELF2, CEP43, CEPT1, CERS2, CFDP1, CHCHD3, CHD8, CHKA, CHTF18, CHTF8, CIB1, CIMAP3, CLPB, CMIP, CNIH4, CNN2, CNOT9, COA3, COA5, COA6, COA7, COASY,
COG6, COIL, COQ2, COQ3, COQ5, CORO1A, CORO6, COX10, COX11, COX18, COX4I1, COX5B, COX6B1, COX6C, COXFA4, CS, CTDNEP1, CYB5B, CYC1, CYP2A13, DAGLB, DARS2, DCAF15, DDIT3, DDX39A,
DERL1, DHODH, DHX30, DHX40, DICER1, DLD, DLST, DMAC1, DMXL1, DNAAF5, DNLZ, DOCK2, DOT1L, DPPA5, DPY19L2, DPY30, DRAP1, DROSHA, DSCC1, DUSP22, EARS2, EBF1, EED, EFR3A, EIF3L,
ELOF1, EMC1, EMC2, EMC4, EMC6, ENPP7, EP300, EPC1, ERAL1, ERCC4, EXOC8, FAAP100, FAM50A, FANCA, FANCD2, FANCF, FANCI, FANCL, FAR2, FARS2, FBLIM1, FBXL6, FBXO11, FBXO42, FBXO7,
FCHO1, FDX1, FGFBP3, FGFR1OP2, FH, FKBP1A, FLCN, FLII, FLVCR1, FNDC10, FOXK1, FPGS, FSCN1, FUS, GADD45GIP1, GALE, GAPVD1, GART, GATC, GCN1, GDE1, GDI2, GET4, GIT1, GJA3,
GLRX3, GLTP, GMNN, GNG5, GOLGA6B, GOLGA8M, GPATCH1, GRSF1, H1-2, H2AC25, H2AC7, H2AC8, H3C11, H3C4, H4C1, H4C4, H4C5, HACD2, HARS2, HAX1, HDAC1, HEATR3, HEMK2, HNRNPA1, HNRNPA2B1,
HNRNPF, HNRNPR, HSD17B10, HSD17B12, HSF1, HTRA2, HUS1, IBA57, ICMT, IDH3A, IER3, IKBKB, IL17D, IMMT, IMPDH2, INHBE, IPO5, IPPK, IREB2, IRF2, IRF2BP1, IRF4, ISYNA1, ITPK1, ITSN2,
IWS1, JMJD6, JOSD1, JTB, JUNB, KAT2A, KATNB1, KCTD10, KDM8, KDSR, KEAP1, KHSRP, KIAA2013, KLF16, KLHL11, KLRC2, KMT2A, KRT81, KRTAP10-9, KRTAP12-4, KRTAP4-3, KRTAP4-8, KRTAP5-1, KRTAP5-3, LAGE3,
LAMTOR1, LAMTOR4, LARS2, LCMT1, LCP1, LENG1, LENG8, LGALS7B, LIAS, LIG1, LIN54, LIPT1, LLPH, LMBR1L, LRRC37B, LRWD1, LSM12, LST1, MARCHF6, MARCHF9, MBD2, MBLAC1, MBNL1, MBTPS2, MCCD1,
MCMBP, MDH2, MDM2, MEAF6, MED10, MED19, MED24, METTL1, METTL17, METTL23, MEX3A, MGAT1, MGAT2, MICOS10, MICOS13, MIIP, MINDY2, MIPEP, MMGT1, MOGS, MPHOSPH6, MPHOSPH8, MPV17L2, MRPL11, MRPL12,
MRPL14, MRPL15, MRPL16, MRPL17, MRPL18, MRPL19, MRPL20, MRPL3, MRPL46, MRPL47, MRPL48, MRPL58, MRPL9, MRPS15, MRPS18B, MRPS18C, MRPS26, MRPS28, MRPS30, MRPS35, MRPS6, MRPS7, MTA2, MTCH1, MTCH2,
MTF1, MTHFD1, MTHFD1L, MTHFD2, MTO1, MTRF1L, MUC20, MUS81, MXRA7, MYBL2, MYG1, MZF1, NAA30, NAA38, NAGLU, NAGPA, NAMPT, NASP, NCDN, NCOA4, NDE1, NDUFA1, NDUFA13, NDUFA2, NDUFA6,
NDUFA8, NDUFAF3, NDUFAF4, NDUFAF6, NDUFAF7, NDUFB4, NDUFB6, NDUFB8, NDUFC1, NDUFS2, NDUFV1, NFE2L3, NFKBIE, NFRKB, NFYA, NIPBL, NKAPD1, NMNAT1, NOA1, NPB, NSMCE1, NSMCE4A, NSUN5, NUDT17, NXT1,
OR2T2, OR2V1, OR8A1, OXSR1, PACS1, PAGR1, PARL, PARS2, PAX5, PAXIP1, PC, PCNT, PCYT2, PDCD5, PDCD6, PDCD6IP, PDCL, PDSS1, PDSS2, PDXK, PEDS1, PET117, PEX1, PFAS, PFDN4,
PGM3, PHC1, PICALM, PIK3CD, PMM2, PMVK, PNISR, PNKP, POC1A, POLE3, POLG, POLG2, POLQ, POLR1G, POLR2M, POLR3D, POM121, POT1, POU2AF1, PPA2, PPCDC, PPIH, PPM1E, PPP1R21, PPP4R3A,
PPP6C, PQBP1, PRCC, PRDM10, PRKRIP1, PRORP, PRUNE1, PSMF1, PSTK, PTBP1, PTCD1, PTDSS1, PTTG1, PYM1, QRSL1, RAB21, RAB35, RAB5C, RAB6A, RAB7A, RABIF, RARA, RARS2, RASA4, RASL10A,
RBM12, RBM15, RBM33, RBM7, RBPJ, RBSN, RCC1L, RCN1, RDH5, REV3L, REXO2, RFK, RGP1, RHOA, RHOF, RICTOR, RILP, RMI2, RNASEH2A, RNASEH2C, RNF168, RPIA, RPP25L, RPUSD4, RRAGA,
RRP36, RSRC2, RTN4IP1, RUNX3, SBNO2, SCAF1, SCO1, SCO2, SCYL1, SDHA, SDHB, SELENOH, SEPHS2, SEPSECS, SEPTIN2, SETD2, SETDB1, SH3GL1, SHMT2, SIGLEC11, SIMC1, SLC20A1, SLC25A1, SLC25A19, SLC25A38,
SLC25A51, SLC29A2, SLC29A4, SLC30A9, SLC31A1, SLC35A2, SLC35E3, SLC4A7, SLC71A2, SMARCD1, SMG8, SMPD4, SNAP29, SNRNP48, SNRPA, SPINT1, SPTSSA, SREBF2, SRM, SRRD, SSH2, SSX5, STAG2, STEAP3, STK11,
STN1, STRIP1, STX4, SUZ12, SVBP, TADA2B, TADA3, TAF1D, TAF5L, TAFAZZIN, TBC1D10C, TBC1D20, TBCK, TCERG1, TECR, TEDC1, TEDC2, TEFM, TEN1, TFPT, TGFBRAP1, THAP3, THRAP3, THUMPD1, TIMM8A,
TIMMDC1, TIPRL, TMEM208, TMEM230, TMEM242, TMEM41A, TMX2, TOR2A, TPK1, TRAF6, TRIM28, TRIM61, TRMT61A, TSC2, TSEN34, TSFM, TSLIG3B, TUBE1, TYRO3, UBAP2L, UCHL5, ULBP2, UMOD, UMPS, UQCR10,
UQCRB, UQCRQ, USE1, VCF2, VDAC2, VEZF1, VMA21, VOPP1, VPS16, VPS29, VPS45, VPS52, VPS53, VPS54, VPS8, VTI1B, VWCE, WAPL, WARS2, WAS, WASHC2C, WASHC3, WASHC4, WASHC5, WDR48,
XPR1, XRCC2, YME1L1, YPEL1, YTHDF2, ZC3H10, ZC3H13, ZC3H4, ZFAND5, ZFC3H1, ZFP36L1, ZFR, ZNF143, ZNF253, ZNF273, ZNF322, ZNF593, ZNF98, ZNHIT1, ZYG11B

Gene list: MEC-1
